severe combined immunodeficiency
Rattus norvegicus, Alliance of Genome Resources disease annotations

A combined T cell and B cell immunodeficiency that is caused by a defect in infection-fighting immune cells resulting in individuals with non-functional immune systems.

Identifier: DOID:627
Synonyms: Bare Lymphocyte Syndrome; bare lymphocyte syndromes; combined T and B cell inborn immunodeficiency; familial reticuloendothelioses; Familial Reticuloendotheliosis; SCID
Parent terms: is a combined immunodeficiency; is a Infant, Newborn, Diseases; is a DNA Repair-Deficiency Disorders
Child terms with annotated genes: MHC class I deficiency (3); Omenn syndrome (5); X-linked severe combined immunodeficiency (2); coronin-1A deficiency (1); reticular dysgenesis (2); T-cell immunodeficiency, congenital alopecia, and nail dystrophy (1); severe combined immunodeficiency 105 (1); immunodeficiency 121 (1); severe combined immunodeficiency 124 (1); severe combined immunodeficiency with sensitivity to ionizing radiation (1); severe combined immunodeficiency, autosomal recessive, T cell-negative, B cell-negative, NK cell-positive (3); severe combined immunodeficiency 104 (3); immunodeficiency 22 (1); immunodeficiency 24 (1); immunodeficiency 48 (1); immunodeficiency 11A (1); immunodeficiency 15B (1); immunodeficiency 26 (1); immunodeficiency 10 (1); immunodeficiency 19 (1); immunodeficiency 9 (1); immunodeficiency 49 (1); adenosine deaminase deficiency (1); MHC class II deficiency (4)
Evidence codes: IEA electronic annotation; IMP mutant phenotype

Associated genes (16):
- Ada (adenosine deaminase): implicated via orthology, IEA based on ADA (Hsa)
- Cd3d (CD3 delta subunit of T-cell receptor complex): implicated via orthology, IEA based on CD3D (Hsa)
- Cxhxorf65 (similar to human chromosome X open reading frame 65): implicated via orthology, IEA based on IL2RG (Hsa), il2rga (Dre)
- Dclre1c (DNA cross-link repair 1C): implicated via orthology, IEA based on DCLRE1C (Hsa)
- Il2 (interleukin 2): marker via orthology, IEA based on IL2 (Hsa)
- Il2rg (interleukin 2 receptor subunit gamma): implicated via orthology, IEA based on IL2RG (Hsa), il2rga (Dre)
- Il7r (interleukin 7 receptor): implicated via orthology, IEA based on IL7R (Hsa)
- Jak3 (Janus kinase 3): implicated via orthology, IEA based on JAK3 (Hsa)
- Prkdc (protein kinase, DNA-activated, catalytic subunit): implicated, IMP PMID:22981234
- Ptprc (protein tyrosine phosphatase, receptor type, C): implicated via orthology, IEA based on PTPRC (Hsa)
- Rag1 (recombination activating 1): implicated, IMP PMID:23150522; IMP PMID:23136839; IMP (Rag1<em1Ztm>) PMID:23136839; 1 more | implicated via orthology, IEA based on RAG1 (Hsa)
- Rag2 (recombination activating 2): implicated, IMP PMID:30206106 | implicated via orthology, IEA based on RAG2 (Hsa)
- Rfx5 (regulatory factor X5): implicated via orthology, IEA based on RFX5 (Hsa)
- Rfxank (regulatory factor X-associated ankyrin-containing protein): implicated via orthology, IEA based on RFXANK (Hsa)
- Tapbp (TAP binding protein): implicated via orthology, IEA based on TAPBP (Hsa)
- Zap70 (zeta chain of T cell receptor associated protein kinase 70): implicated via orthology, IEA based on ZAP70 (Hsa)

Further genes annotated to more specific terms (18):
Ctps1, Ak2, Orai1, Psmb7, Foxn1, Ikbkb, Ciita, Bcl11b, Coro1a, Tap2, Ak2-ps3, Lck, Card11, Stim1, Psmb10, Rfxap, Tap1, Nhej1
